Organism: Rattus norvegicus
Source: miEAA, GO Annotations indirect mature

microRNAs (5):
- rno-miR-98-5p
- rno-miR-338-3p
- rno-miR-29a-3p
- rno-miR-16-5p
- rno-miR-30e-5p

microRNA set: response to testosterone (GO:0033574)
